Organism: Homo sapiens
Source: ChEA3 tissue library, hematopoietic
Content: genes co-expressed with the factor in samples of this tissue

Co-expressed genes (300):
RP11-213L8.1, ELOBP4, ATP5MC1P6, RP1-290F12.3, RP11-738O11.12, AC005609.2, ENPP7P13, PRAMEF13, OR5M5P, RP11-864G5.7, OR5B3, DYNLL1P5, JAG1, KRTAP19-7, DEFB128, PTCD2P1, SAPCD2P1, PALS1, SUMO2P17, OR8B8, GPR119, PIGCP2, YBEY, MRPL45P1, RP4-597N16.1,
KGD4, RP11-24M17.5, OR8B9P, AL022344.2, AP000936.5, AGAP14P, AC124944.4, RP11-344N17.13, ZNF587P1, GABRA6, RP1-127L4.10, EXD3, MTCO1P23, MTCO2P23, KRT8P29, TRMT112P7, RP11-693J15.3, SPIN4, OSER1, FEM1AP3, RP11-375D13.1, RP11-510I6.3, RP11-38O23.3, CTB-113I20.1, RP11-313I2.7,
EIF4A3P1, CRB1, OR8A2P, RP11-281B1.2, ZCCHC3, ABT1P1, CTBP2P2, SEC14L5, OR5AC4P, CTC-360J11.6, SLC13A3, RP11-86K22.1, CHRND, CTD-2011G17.1, RP11-767C6.1, TRBV6-8, GS1-54N10.1, CTD-2356P16.6, TERF2, TAAR2, BCL9, HSPE1P10, RP3-357I16.1, OR8B4, ACSM5,
AF186192.5, GPR62, MARCHF5, RP11-380N8.6, THUMPD3P1, AC079987.2, RP11-453O22.1, VSTM2B, UMPS, HMGB3P18, REG1CP, CHCHD2P1, OR2J3, NF1P5, MTX1, OR6N2, POM121L4P, CSN3, TRIM48, VPS37A, KBTBD12, SERBP1P4, ATG4AP1, KRT18P51, SUMO2,
SEC22C, RP11-174F8.1, MARK2P13, ELMO3, ADAMTSL5, OR6C5P, AC006262.11, ACTRT1, OR7K1P, RPL7AP58, OR56B1, SPATA31F2P, TTC34, RP11-536C10.13, NDUFS5P5, TMEM208, SEPTIN14P21, RFC3P1, VENTXP7, VN1R10P, KIR2DL4, RP11-324E6.4, RP11-347H15.6, RPL23AP62, SPATS2L,
RALGPS2, OR6C68, DCC, NPAP1, UBOX5, ANKRD13D, RPL35AP26, OR1A2, RP11-747H12.3, BPIFB6, CTAGE14P, NANOGP6, H2BC16P, RP4-560B9.4, BOLA2P2, PCDHA12, ALDH7A1, GTF2IP22, PSAT1P3, RP11-204E4.4, RP11-277P12.6, RP11-583F24.4, OR5BK1P, GAL3ST1, CAMSAP1,
MOCS1P1, HTR1E, CERK, MTND1P20, NEUROG3, OR7G2, TIPE1, SLFN12, AJAP1, SLC35E2A, RAB13, RP11-478B9.3, NEK4P2, MTND2P19, IGHVII-43-1D, ARL5AP4, CH507-145C22.2, RP11-548K12.2, CCDC187, DNAJA1, CTC-535M15.1, FAM90A28P, KDM1B, CNDP2, TLL2,
KRT18P65, AC005255.6, DNAI4, IFNA17, RNF11P2, GDPD2, DDHD2, APOBEC1, CXADRP2, UNK, POLR1A, SEPSECS, TRIM60, SV2C, ZNF85, RSPH6A, PDHX, SLC7A9, NUS1, PPIA, ACOT4, COLEC10, HABP2, DNAH9, TMEM229B,
RP11-535M15.2, PDE4D, KRT18P36, TMEM121B, TXNP4, TMOD2, SEPTIN14P2, GIN1, FCF1P6, AARSD1, CEP76, CTD-2552B11.3, GLT8D2, RPTOR, EIF1AX, IGSF23, SIRPG, RP11-545J16.1, ZG16, CKAP2P1, SLC1A6, RP11-638L3.2, ALOX12P2, ST7L, AP000568.2,
TGIF2, RP11-183C12.1, RP11-564C24.1, ARHGEF39, CFAP418, VNN3P, OR8R1P, AL353898.1, TIAM2, E2F6P3, CFAP46, VDAC1P7, OR5P1P, RP5-1099C19.2, HHATL, DENND2C, B4GALT4, RP1-13D10.5, SLC68A1, RP11-269M20.1, MBTPS2, TP53RK, RBM25, ZNF318, RP11-260N14.1,
OR51S1, XXYAC-YR12DB5.1, ZNHIT3, APBA1, ADAM5, CH17-262O2.2, SAGE2P, FBXO24, EMID1, MAGEA4, AC138645.2, ARL11, SERPINA12, RNF181, TYRO3, CDH15, RP11-29B11.5, RUSC1, ZNF221, CFHR1, KRTAP13-3, RP4-733B9.1, OR8I4P, RNASEK, CD276,
CIMIP6, UBE2WP1, ARAP2, FAHD2CP, KCNA7, BNIP3P20, A4GNT, RPL7AP38, NDUFA3P3, HEXA, PUS3, AC009303.3, PLA2G4D, RPL32P3, CCT4P1, NPHS2, FBXO32, TEKT1, ZNF148, RP11-310N16.1, RP11-241J12.3, MRS2, KLRC2, GOLGA8O, CFAP221

Transcription factor: FOXH1 (forkhead box H1)
